Organism: Mus musculus
Source: miEAA, GO Annotations indirect mature

microRNAs (4):
mmu-miR-466d-5p, mmu-miR-466i-5p, mmu-miR-466k, mmu-miR-466l-5p

microRNA set: regulation of retrograde trans-synaptic signaling by endocanabinoid (GO:0099178)
